microRNA set: melanosome localization
Species: Homo sapiens
Database: miEAA, miRPathDB GO Biological process mature

microRNAs (2):
hsa-miR-376c-3p, hsa-miR-199a-3p
